# positive regulation of cholesterol efflux

Organism: Homo sapiens
Source: Gene Ontology annotations
Aspect: biological process
Evidence codes: IBA biological aspect of ancestor; IDA direct assay; IEA electronic annotation; IGI genetic interaction; IMP mutant phenotype; ISS sequence or structural similarity; TAS traceable author statement

Any process that increases the frequency, rate or extent of cholesterol efflux. Cholesterol efflux is the directed movement of cholesterol, cholest-5-en-3-beta-ol, out of a cell or organelle.

Genes annotated directly (27):
- ABCA12 (ATP binding cassette subfamily A member 12): involved in, IDA PMID:23931754
- SIRT1 (sirtuin 1): involved in, ISS; IEA
- NFKB1 (nuclear factor kappa B subunit 1): acts upstream of, IGI with NFKBIA (part of positive regulation of macrophage derived foam cell differentiation) PMID:16938301
- ABCA3 (ATP binding cassette subfamily A member 3): involved in, IMP PMID:25817392
- GPS2 (G protein pathway suppressor 2): involved in, IDA PMID:19481530
- PPARG (peroxisome proliferator activated receptor gamma): acts upstream of, IDA (occurs in macrophage) PMID:24751522
- NR1H2 (nuclear receptor subfamily 1 group H member 2): acts upstream of, IMP PMID:17186944 | involved in, IBA
- CES1 (carboxylesterase 1): involved in, IMP PMID:16971496; IMP PMID:18599737; IMP (occurs in macrophage) PMID:18762277
- NR1H3 (nuclear receptor subfamily 1 group H member 3): acts upstream of, IMP PMID:17186944 | involved in, IDA PMID:16141411; IDA PMID:19481530; TAS (occurs in macrophage) PMID:24603323; IBA; 1 more
- TREM2 (triggering receptor expressed on myeloid cells 2): involved in, ISS (part of response to axon injury; part of microglial cell); IEA
- PON1 (paraoxonase 1): involved in, IDA PMID:15721011
- EEPD1 (endonuclease/exonuclease/phosphatase family domain containing 1): involved in, IMP (occurs in macrophage) PMID:28082258; IEA
- ADIPOQ (adiponectin, C1Q and collagen domain containing): involved in, IDA (occurs in macrophage) PMID:18703020
- ABCA8 (ATP binding cassette subfamily A member 8): involved in, IMP PMID:23560799
- CAV1 (caveolin 1): involved in, IDA PMID:24576892
- APOE (apolipoprotein E): involved in, IDA (occurs in astrocyte) PMID:12042316; IGI with UniProtKB:P08226 PMID:12401887; IDA PMID:14754908; IEA
- MIR206 (microRNA 206): acts upstream of, IMP (occurs in macrophage) PMID:24603323
- PTCH1 (patched 1): involved in, IDA PMID:21931618
- LRP1 (LDL receptor related protein 1): involved in, ISS
- APOA1 (apolipoprotein A1): involved in, IDA PMID:27472885
- PLTP (phospholipid transfer protein): involved in, IDA (occurs in endothelial blood brain barrier) PMID:24369175
- ABCA1 (ATP binding cassette subfamily A member 1): involved in, IEA
- ABCA7 (ATP binding cassette subfamily A member 7): involved in, ISS
- ZDHHC8 (zDHHC palmitoyltransferase 8): involved in, IDA PMID:19556522; IBA
- ABCG4 (ATP binding cassette subfamily G member 4): involved in, IEA
- ABCG1 (ATP binding cassette subfamily G member 1): involved in, IEA
- RXRA (retinoid X receptor alpha): acts upstream of, TAS PMID:23990020

Identifier: GO:0010875
Parent terms: is a regulation of cholesterol efflux; is a positive regulation of cholesterol transport
Regulates: positively regulates cholesterol efflux
